Gene set: pentose-phosphate shunt
Species: Homo sapiens
Database: Harmonizome dataset GO Biological Process Annotations 2015
Description: The process in which glucose is oxidized, coupled to NADPH synthesis. Glucose 6-P is oxidized with the formation of carbon dioxide (CO2), ribulose 5-phosphate and reduced NADP; ribulose 5-P then enters a series of reactions interconverting sugar phosphates. The pentose phosphate pathway is a major source of reducing equivalents for biosynthesis reactions and is also important for the conversion of hexoses to pentoses. (Gene Ontology, GO_0006098)
Link: http://amigo.geneontology.org/amigo/term/GO:0006098
Set type: biological process

Genes (12):
TKT, PGLS, PGD, GLYR1, HIBADH, RPEL1, RPIA, TPI1, RPE, TALDO1, H6PD, G6PD
